adult antennal lobe projection neuron VA1d adPN
Drosophila melanogaster, Alliance of Genome Resources curated wild-type expression

Adult uniglomerular antennal lobe projection neuron from the ad neuroblast lineage with dendrites that mainly innervate antennal lobe glomerulus VA1d. This is the seventh cell type to be generated post-embryonically by neuroblast ALad1 (Yu et al., 2010) and its axon innervates the anterior/ventral region of the lateral horn (Marin et al., 2002, Tanaka et al., 2004). There are around two of these per hemisphere, they fasciculate with the medial antennal lobe tract and they are cholinergic (Bates et al., 2020).

Identifier: FBbt:00067357
Synonyms: iACT (VA1d); mALT (VA1d); VA1d adPN; VA1d_adPN
Parent terms: is a secondary neuron; is a antennal lobe projection neuron to mushroom body; is a adult antennal lobe projection neuron to lateral horn; is a adult cholinergic neuron; is a adult antennal lobe projection neuron VA1d; is a adult uniglomerular antennal lobe projection neuron adPN

Genes expressed here (4):
- acj6 (abnormal chemosensory jump 6): (adult stage, immunohistochemistry) PMID:17276922; (adult stage, in situ reporter) PMID:20808769
- Chi (Chip): (adult stage, immunohistochemistry) PMID:17276922
- Ten-m (Tenascin major): (adult stage, in situ reporter) PMID:22425994
- tup (tailup): (adult stage, immunohistochemistry) PMID:17276922
